# Carbon Monoxide Poisoning

Organism: Mus musculus
Source: Rat Genome Database disease ontology annotations
Evidence codes: IMP mutant phenotype; ISO sequence orthology

Toxic asphyxiation due to the displacement of oxygen from oxyhemoglobin by carbon monoxide.

Genes annotated directly (5):
- Chrna3 (cholinergic receptor, nicotinic, alpha polypeptide 3): ISO PMID:24704181
- Hmox1 (heme oxygenase 1): ISO PMID:19520142; ISO PMID:20422170
- Mbp (myelin basic protein): ISO PMID:23146304
- Nos1 (nitric oxide synthase 1, neuronal): IMP PMID:14761684
- Xdh (xanthine dehydrogenase): ISO PMID:17433579; ISO PMID:8248931

Identifier: DOID:9003420
Synonyms: Carbon Monoxide Poisonings; Illuminating Gas Poisoning; Illuminating Gas Poisonings
Parent terms: is a Gas Poisoning
